Organism: Homo sapiens
Source: Harmonizome dataset GO Biological Process Annotations
Set type: biological process
Association: gene-biological process associations from curated gene annotations
Measurement: association by literature curation

Genes (13):
- CAMK2B (calcium/calmodulin dependent protein kinase II beta)
- DAZL (deleted in azoospermia like)
- DMRT1 (doublesex and mab-3 related transcription factor 1)
- MSX1 (msh homeobox 1)
- MSX2 (msh homeobox 2)
- NPM2 (nucleophosmin/nucleoplasmin 2)
- PIWIL2 (piwi like RNA-mediated gene silencing 2)
- PLCB1 (phospholipase C beta 1)
- PRDM9 (PR/SET domain 9)
- SIRT2 (sirtuin 2)
- UBE2B (ubiquitin conjugating enzyme E2 B)
- WNT4 (Wnt family member 4)
- WNT5A (Wnt family member 5A)

Gene set: positive regulation of meiotic nuclear division
Link: http://amigo.geneontology.org/amigo/term/GO:0045836
